# SLC25A38

Organism: Homo sapiens
Source: miEAA, miRTarBase mature

microRNAs (3):
- hsa-miR-16-5p
- hsa-miR-30c-5p
- hsa-miR-92a-3p
